Oryzias latipes: curated Gene Ontology annotations
Source: UniProt-GOA
Evidence codes: EXP inferred from experiment; IDA direct assay; IMP mutant phenotype; IPI physical interaction; ISS sequence or structural similarity

ATP export (biological process, GO:1904669)
- CALHM1 (Calcium homeostasis modulator 1): involved in, IDA PMID:32832629

DNA damage response (biological process, GO:0006974)
- tp53 (Cellular tumor antigen p53): involved in, ISS

DNA strand elongation (biological process, GO:0022616)
- tert (Telomerase reverse transcriptase): involved in, IDA PMID:18039659; involved in, IDA PMID:22123986

G protein-coupled opsin signaling pathway (biological process, GO:0016056)
- rho (Rhodopsin): involved in, ISS

G protein-coupled receptor signaling pathway (biological process, GO:0007186)
- gnai1 (Guanine nucleotide-binding protein G(i) subunit alpha-1): involved in, ISS

G2/M transition of mitotic cell cycle (biological process, GO:0000086)
- cdk1 (Cyclin-dependent kinase 1): involved in, ISS

absorption of visible light (biological process, GO:0016038)
- rho: involved in, ISS

adenylate cyclase-modulating G protein-coupled receptor signaling pathway (biological process, GO:0007188)
- gnai1: involved in, ISS

aldehyde metabolic process (biological process, GO:0006081)
- aldh9A1 (4-trimethylaminobutyraldehyde dehydrogenase): involved in, ISS

apoptotic process involved in development (biological process, GO:1902742)
- six3 (Homeobox protein SIX3): involved in, ISS

axon target recognition (biological process, GO:0007412)
- C1K2Y2 (Fork-head domain-containing protein): involved in, ISS

axonemal dynein complex assembly (biological process, GO:0070286)
- dnaaf2 (Protein kintoun): involved in, IMP PMID:19052621

calcium ion transmembrane transport (biological process, GO:0070588)
- pkd2 (Polycystin-2): involved in, ISS

cell division (biological process, GO:0051301)
- gnai1: involved in, ISS
- gnai2 (Guanine nucleotide-binding protein G(i) subunit alpha-2): involved in, ISS

cell migration in diencephalon (biological process, GO:0061381)
- C1K2Y2: involved in, ISS

cell proliferation in forebrain (biological process, GO:0021846)
- six3: involved in, ISS

cell surface receptor signaling pathway (biological process, GO:0007166)
- pkd2: involved in, ISS

cellular response to calcium ion (biological process, GO:0071277)
- pkd2: involved in, ISS

cellular response to forskolin (biological process, GO:1904322)
- gnai1: involved in, ISS

chordate pharynx development (biological process, GO:0160093)
- wdr55 (WD repeat-containing protein 55): involved in, IMP PMID:18769712

cilium assembly (biological process, GO:0060271)
- tbc1d31 (TBC1 domain family member 31): involved in, IMP PMID:33934390

cilium-dependent cell motility (biological process, GO:0060285)
- dnaaf2: involved in, IMP PMID:19052621

defense response to Gram-positive bacterium (biological process, GO:0050830)
- H2L392 (Histone H2A): involved in, ISS

detection of mechanical stimulus (biological process, GO:0050982)
- pkd1l1 (Polycystin-1-like protein 1): involved in, IMP PMID:21307098
- pkd2: involved in, IMP PMID:21307098

detection of nodal flow (biological process, GO:0003127)
- pkd1l1: involved in, IMP PMID:21307098
- pkd2: involved in, IMP PMID:21307098

epithelial cell maturation (biological process, GO:0002070)
- six3: involved in, ISS

eye development (biological process, GO:0001654)
- wdr55: involved in, IMP PMID:18769712
- six3: involved in, ISS

floor plate development (biological process, GO:0033504)
- C1K2Y2: involved in, ISS

forebrain dorsal/ventral pattern formation (biological process, GO:0021798)
- six3: involved in, ISS

fusion of sperm to egg plasma membrane involved in single fertilization (biological process, GO:0007342)
- bncr (Protein Bouncer): involved in, IDA PMID:30190407

germ cell development (biological process, GO:0007281)
- tdrd1 (Tudor domain-containing protein 1): involved in, ISS

glyceraldehyde-3-phosphate biosynthetic process (biological process, GO:0046166)
- tpi1 (Triosephosphate isomerase): involved in, ISS

head development (biological process, GO:0060322)
- wdr55: involved in, IMP PMID:18769712

hypothalamus cell migration (biological process, GO:0021855)
- C1K2Y2: involved in, ISS

inferior colliculus development (biological process, GO:0061379)
- C1K2Y2: involved in, ISS

innate immune response (biological process, GO:0045087)
- H2L392: involved in, ISS

intracellular iron ion homeostasis (biological process, GO:0006879)
- abcb7 (Iron-sulfur clusters transporter ABCB7, mitochondrial): involved in, IMP PMID:19046159; involved in, ISS

iron-sulfur cluster assembly (biological process, GO:0016226)
- abcb7: involved in, ISS

iron-sulfur cluster export from the mitochondrion (biological process, GO:0140466)
- abcb7: involved in, ISS

left/right axis specification (biological process, GO:0070986)
- pkd1l1: involved in, IMP PMID:21307098

lens development in camera-type eye (biological process, GO:0002088)
- six3: involved in, ISS

lens fiber cell apoptotic process (biological process, GO:1990086)
- six3: involved in, ISS

lens fiber cell differentiation (biological process, GO:0070306)
- six3: involved in, ISS

liver development (biological process, GO:0001889)
- wdr55: involved in, IMP PMID:18769712

mRNA stabilization (biological process, GO:0048255)
- vip (Glucagon / GIP / secretin / VIP family domain-containing protein): involved in, ISS

male sex determination (biological process, GO:0030238)
- dmrt1y (Doublesex- and mab-3-related transcription factor 1Y): involved in, IMP PMID:12037570

male sex differentiation (biological process, GO:0046661)
- dmrt1y: involved in, IMP PMID:12037570

mammillary body development (biological process, GO:0021767)
- C1K2Y2: involved in, ISS

mammillothalamic axonal tract development (biological process, GO:0061374)
- C1K2Y2: involved in, ISS

mesenchyme migration (biological process, GO:0090131)
- acta2 (Actin alpha 2, smooth muscle): involved in, ISS

methylglyoxal biosynthetic process (biological process, GO:0019242)
- tpi1: involved in, ISS

midbrain development (biological process, GO:0030901)
- C1K2Y2: involved in, ISS

muscle cell differentiation (biological process, GO:0042692)
- wnt5b (Protein Wnt-5b): involved in, ISS

negative regulation of DNA-templated transcription (biological process, GO:0045892)
- six3: involved in, ISS

negative regulation of neuron apoptotic process (biological process, GO:0043524)
- C1K2Y2: involved in, ISS

negative regulation of neuron differentiation (biological process, GO:0045665)
- six3: involved in, ISS

negative regulation of reactive oxygen species biosynthetic process (biological process, GO:1903427)
- abcb7: involved in, ISS

neuroblast differentiation (biological process, GO:0014016)
- six3: involved in, ISS

neuroblast migration (biological process, GO:0097402)
- six3: involved in, ISS

nitric oxide catabolic process (biological process, GO:0046210)
- cygb1 (Cytoglobin-1): involved in, ISS
- cygb2 (Cytoglobin-2): involved in, ISS

optic vesicle morphogenesis (biological process, GO:0003404)
- six3: involved in, ISS

piRNA processing (biological process, GO:0034587)
- tdrd1: involved in, ISS

pituitary gland development (biological process, GO:0021983)
- six3: involved in, ISS

positive regulation of canonical Wnt signaling pathway (biological process, GO:0090263)
- fam53b (Protein FAM53B): involved in, ISS

positive regulation of cardiac muscle hypertrophy (biological process, GO:0010613)
- adra1a (Alpha-1A adrenergic receptor): involved in, ISS

positive regulation of convergent extension involved in gastrulation (biological process, GO:1904105)
- wnt5b: involved in, ISS

positive regulation of cytosolic calcium ion concentration involved in egg activation (biological process, GO:0060470)
- PLCZ1 (Phosphoinositide phospholipase C): involved in, IDA PMID:18322275

positive regulation of gene expression (biological process, GO:0010628)
- acta2: involved in, ISS (has input UniProtKB:E1C3A6)

positive regulation of heme biosynthetic process (biological process, GO:0070455)
- abcb7: involved in, ISS

positive regulation of non-canonical Wnt signaling pathway (biological process, GO:2000052)
- wnt5b: involved in, ISS

positive regulation of protein localization to cell cortex (biological process, GO:1904778)
- gnai1: involved in, ISS

positive regulation of protein secretion (biological process, GO:0050714)
- pofut4 (GDP-fucose protein O-fucosyltransferase 4): involved in, ISS

positive regulation of transcription by RNA polymerase II (biological process, GO:0045944)
- tp53: involved in, ISS

potassium ion transmembrane transport (biological process, GO:0071805)
- pkd2: involved in, ISS

prolactin secretion (biological process, GO:0070459)
- vip: involved in, ISS

protein dephosphorylation (biological process, GO:0006470)
- dusp29 (Dual specificity phosphatase 29): involved in, ISS

protein heterotetramerization (biological process, GO:0051290)
- pkd2: involved in, ISS

protein homotetramerization (biological process, GO:0051289)
- aldh9A1: involved in, ISS

protein sumoylation (biological process, GO:0016925)
- SUMO1 (Small ubiquitin-related modifier): involved in, ISS

protein tetramerization (biological process, GO:0051262)
- pkd2: involved in, ISS

proximal/distal axis specification (biological process, GO:0009946)
- six3: involved in, ISS

rRNA processing (biological process, GO:0006364)
- wdr55: involved in, IMP PMID:18769712

regulation of canonical Wnt signaling pathway (biological process, GO:0060828)
- fam53b: involved in, ISS

regulation of cell cycle phase transition (biological process, GO:1901987)
- six3: involved in, ISS

regulation of cell population proliferation (biological process, GO:0042127)
- six3: involved in, ISS

regulation of lysosomal protein catabolic process (biological process, GO:1905165)
- atp13a2 (Polyamine-transporting ATPase 13A2): involved in, ISS PMID:23499937

regulation of mitotic spindle organization (biological process, GO:0060236)
- gnai1: involved in, ISS

regulation of neural precursor cell proliferation (biological process, GO:2000177)
- six3: involved in, ISS

regulation of neural retina development (biological process, GO:0061074)
- six3: involved in, ISS

regulation of neuroblast proliferation (biological process, GO:1902692)
- six3: involved in, ISS

regulation of neuron apoptotic process (biological process, GO:0043523)
- atp13a2: involved in, IMP (occurs in dopaminergic neuron; occurs in noradrenergic neuron) PMID:23499937

removal of superoxide radicals (biological process, GO:0019430)
- cygb1: involved in, ISS
- cygb2: involved in, ISS

response to cold (biological process, GO:0009409)
- hsp90aa1.2 (Histidine kinase/HSP90-like ATPase domain-containing protein): involved in, ISS

response to estrogen (biological process, GO:0043627)
- hsp90aa1.2: involved in, ISS (occurs in liver)

response to light stimulus (biological process, GO:0009416)
- gnat1 (Guanine nucleotide binding protein (G protein), alpha transducing activity polypeptide 1): involved in, ISS (part of pinealocyte; part of pineal body)

single fertilization (biological process, GO:0007338)
- bncr: involved in, IDA PMID:30190407

skeletal muscle satellite cell migration (biological process, GO:1902766)
- LOC101155194 (Ras homolog family member C): involved in, ISS

somitogenesis (biological process, GO:0001756)
- C1K2Y2: involved in, ISS

sperm-egg recognition (biological process, GO:0035036)
- bncr: involved in, IDA PMID:30190407

spermatogenesis (biological process, GO:0007283)
- tdrd1: involved in, ISS

spleen development (biological process, GO:0048536)
- wdr55: involved in, IMP PMID:18769712

tail-anchored membrane protein insertion into ER membrane (biological process, GO:0071816)
- get4 (Golgi to ER traffic protein 4 homolog): involved in, ISS

telencephalon cell migration (biological process, GO:0022029)
- C1K2Y2: involved in, ISS

telencephalon development (biological process, GO:0021537)
- six3: involved in, ISS

telencephalon regionalization (biological process, GO:0021978)
- six3: involved in, ISS

telomere maintenance via telomerase (biological process, GO:0007004)
- tert: involved in, ISS

thymus development (biological process, GO:0048538)
- wdr55: involved in, IMP PMID:18769712

transducin-mediated opsin signaling pathway (biological process, GO:0141190)
- rho: involved in, ISS

translational elongation (biological process, GO:0006414)
- eef1a (Elongation factor 1-alpha): involved in, ISS

transmembrane transport (biological process, GO:0055085)
- pkd2: involved in, ISS

transposable element silencing by piRNA-mediated DNA methylation (biological process, GO:0141196)
- tdrd1: involved in, ISS

visual learning (biological process, GO:0008542)
- C1K2Y2: involved in, ISS

wound healing, spreading of cells (biological process, GO:0044319)
- LOC101155194: involved in, ISS

11-cis retinal binding (molecular function, GO:0005502)
- rho: enables, ISS

4-trimethylammoniobutyraldehyde dehydrogenase (NAD+) activity (molecular function, GO:0047105)
- aldh9A1: enables, ISS

ABC-type iron-sulfur cluster transporter activity (molecular function, GO:0140481)
- abcb7: enables, ISS

ATP hydrolysis activity (molecular function, GO:0016887)
- actb (Actin, cytoplasmic 1): enables, ISS
- acta1 (Actin, alpha skeletal muscle): enables, ISS

DNA polymerase activity (molecular function, GO:0034061)
- tert: enables, EXP PMID:22123986; enables, EXP PMID:18039659

DNA-binding transcription activator activity, RNA polymerase II-specific (molecular function, GO:0001228)
- six3: enables, ISS

G protein-coupled photoreceptor activity (molecular function, GO:0008020)
- rho: enables, ISS

G protein-coupled receptor binding (molecular function, GO:0001664)
- gnai1: enables, ISS

GDP binding (molecular function, GO:0019003)
- gnai1: enables, ISS

GTP binding (molecular function, GO:0005525)
- gnai1: enables, ISS

GTPase activity (molecular function, GO:0003924)
- gnai1: enables, ISS
- eef1a: enables, ISS
- kras1 (GTPase KRas): enables, ISS

RNA polymerase II CTD heptapeptide repeat kinase activity (molecular function, GO:0008353)
- cdk1: enables, ISS

aldehyde dehydrogenase (NAD+) activity (molecular function, GO:0004029)
- aldh9A1: enables, ISS

alpha-amylase activity (molecular function, GO:0004556)
- H2N0D4 (Alpha-amylase): enables, EXP PMID:22613096

alpha1-adrenergic receptor activity (molecular function, GO:0004937)
- adra1a: enables, ISS

calcium channel activity (molecular function, GO:0005262)
- pkd2: enables, ISS

calcium ion binding (molecular function, GO:0005509)
- tnnc1a (Troponin C, slow skeletal and cardiac muscles): enables, ISS

cyclin-dependent protein serine/threonine kinase activity (molecular function, GO:0004693)
- cdk1: enables, ISS

gonadotropin hormone-releasing hormone activity (molecular function, GO:0005183)
- gnrh3 (Progonadoliberin-3): enables, ISS

magnesium ion binding (molecular function, GO:0000287)
- gnai1: enables, ISS

membrane destabilizing activity (molecular function, GO:0140912)
- H2L392: enables, ISS

methylglyoxal synthase activity (molecular function, GO:0008929)
- tpi1: enables, ISS

molecular adaptor activity (molecular function, GO:0060090)
- tbc1d31: enables, IMP PMID:33934390

molecular condensate scaffold activity (molecular function, GO:0140693)
- tp53: enables, ISS

monoatomic cation channel activity (molecular function, GO:0005261)
- pkd2: enables, ISS

nitric oxide dioxygenase activity, heme protein as donor (molecular function, GO:0141118)
- cygb1: enables, ISS
- cygb2: enables, ISS

nitrite reductase activity (molecular function, GO:0098809)
- cygb1: enables, ISS
- cygb2: enables, ISS

outward rectifier potassium channel activity (molecular function, GO:0015271)
- pkd2: enables, ISS

peptide-O-fucosyltransferase activity (molecular function, GO:0046922)
- pofut4: enables, ISS

promoter-specific chromatin binding (molecular function, GO:1990841)
- tp53: enables, ISS

protein binding (molecular function, GO:0005515)
- pkd1l1: enables, IPI with UniProtKB:H2LRU7 PMID:21307098
- pkd2: enables, IPI with UniProtKB:E7FKV8 PMID:21307098
- Q709D5 (Geminin): enables, IPI with UniProtKB:O95343 PMID:14973488; enables, IPI with UniProtKB:O73916 PMID:14973488
- miscellaneous RNA (Oryzias latipes (Japanese medaka) miscellaneous RNA): enables, IPI with UniProtKB:Q1PS67 PMID:22123986; enables, IPI with UniProtKB:Q1PS67 PMID:24793650

protein homodimerization activity (molecular function, GO:0042803)
- tpi1: enables, ISS

protein serine kinase activity (molecular function, GO:0106310)
- cdk1: enables, ISS

protein serine/threonine phosphatase activity (molecular function, GO:0004722)
- dusp29: enables, ISS

protein tyrosine phosphatase activity (molecular function, GO:0004725)
- dusp29: enables, ISS

protein tyrosine/serine/threonine phosphatase activity (molecular function, GO:0008138)
- dusp29: enables, ISS

sequence-specific DNA binding (molecular function, GO:0043565)
- C1K2Y2: enables, ISS

superoxide dismutase activity (molecular function, GO:0004784)
- cygb1: enables, ISS
- cygb2: enables, ISS

telomerase RNA binding (molecular function, GO:0070034)
- tert: enables, IPI with RNAcentral:URS00000A63E4_8090 PMID:22123986; enables, IPI with RNAcentral:URS00000A63E4_8090 PMID:24793650

telomerase activity (molecular function, GO:0003720)
- tert: enables, IDA PMID:18039659

transcription corepressor activity (molecular function, GO:0003714)
- HDAC3 (Histone deacetylase 3): enables, ISS

transcription corepressor binding (molecular function, GO:0001222)
- six3: enables, IPI with UniProtKB:Q709D5 PMID:14973488

translation elongation factor activity (molecular function, GO:0003746)
- eef1a: enables, ISS

triose-phosphate isomerase activity (molecular function, GO:0004807)
- tpi1: enables, ISS

BAT3 complex (cellular component, GO:0071818)
- get4: part of, ISS

P granule (cellular component, GO:0043186)
- olvas (RNA helicase): located in, IDA PMID:18224712
- tdrd1: located in, ISS; located in, IDA PMID:18224712
- nanos3 (Nanos-type domain-containing protein): located in, IDA PMID:18224712

actin cytoskeleton (cellular component, GO:0015629)
- actb: located in, ISS

apical plasma membrane (cellular component, GO:0016324)
- LOC101165416 (H(+)-transporting two-sector ATPase): located in, ISS

basolateral plasma membrane (cellular component, GO:0016323)
- pkd2: located in, ISS
- CALHM1: located in, ISS

calcium channel complex (cellular component, GO:0034704)
- pkd1l1: part of, ISS

cation channel complex (cellular component, GO:0034703)
- pkd2: part of, ISS

cell body (cellular component, GO:0044297)
- acta2: located in, ISS (part of mesenchymal stem cell)

cell cortex (cellular component, GO:0005938)
- gnai1: located in, ISS

cell-cell junction (cellular component, GO:0005911)
- yap1 (Transcriptional coactivator YAP1): located in, ISS

centriolar satellite (cellular component, GO:0034451)
- tbc1d31: located in, ISS

centrosome (cellular component, GO:0005813)
- gnai1: located in, ISS
- gnai2: located in, ISS
- tbc1d31: located in, ISS

ciliary basal body (cellular component, GO:0036064)
- tbc1d31: located in, ISS

ciliary membrane (cellular component, GO:0060170)
- pkd1l1: located in, ISS

cilium (cellular component, GO:0005929)
- pkd1l1: located in, IDA PMID:21307098
- pkd2: located in, IDA PMID:21307098

cytoplasm (cellular component, GO:0005737)
- eif2s1b (Eukaryotic translation initiation factor 2 subunit 1): located in, ISS
- cygb1: located in, ISS; is active in, ISS
- dnaaf2: located in, IDA PMID:19052621
- gnai1: located in, ISS
- dusp29: located in, ISS
- tp53: located in, ISS
- rps24 (Small ribosomal subunit protein eS24): located in, ISS
- gnai2: located in, ISS
- acta2: located in, ISS (part of mesenchymal stem cell)
- cryaa (Alpha-crystallin A chain): located in, ISS
- hsp90aa1.2: located in, ISS (part of liver)
- yap1: located in, ISS
- adra1a: located in, ISS
- cygb2: located in, ISS; is active in, ISS
- kras1: located in, ISS

cytoplasmic side of plasma membrane (cellular component, GO:0009898)
- gnai1: located in, ISS
- gnai2: located in, ISS
- kras1: located in, ISS

cytoplasmic vesicle membrane (cellular component, GO:0030659)
- pkd2: located in, ISS

cytoskeleton (cellular component, GO:0005856)
- actb: located in, ISS

cytosol (cellular component, GO:0005829)
- get4: located in, ISS
- Neu3b (exo-alpha-sialidase): part of, IDA PMID:23032629

dense body (cellular component, GO:0097433)
- actb: located in, ISS

dynein axonemal particle (cellular component, GO:0120293)
- dnaaf2: located in, ISS

endoplasmic reticulum (cellular component, GO:0005783)
- pofut4: is active in, ISS

endoplasmic reticulum membrane (cellular component, GO:0005789)
- pkd2: located in, ISS
- pofut4: located in, ISS
- CALHM1: located in, ISS

extracellular region (cellular component, GO:0005576)
- H2L392: located in, ISS
- gnrh1 (Progonadoliberin-1): located in, ISS
- gnrh3: located in, ISS
- gnrh2 (Progonadoliberin-2): located in, ISS

filopodium (cellular component, GO:0030175)
- acta2: located in, ISS (part of mesenchymal stem cell)

focal adhesion (cellular component, GO:0005925)
- actb: located in, ISS

lamellipodium (cellular component, GO:0030027)
- acta2: located in, ISS (part of mesenchymal stem cell)

lysosomal membrane (cellular component, GO:0005765)
- atp13a2: located in, ISS PMID:23499937

membrane (cellular component, GO:0016020)
- rho: located in, ISS
- gnai1: located in, ISS
- gnat1: located in, ISS (part of pinealocyte; part of pineal body)

midbody (cellular component, GO:0030496)
- gnai1: located in, ISS
- gnai2: located in, ISS

mitochondrial inner membrane (cellular component, GO:0005743)
- abcb7: located in, ISS

mitochondrial matrix (cellular component, GO:0005759)
- hspe1 (10 kDa heat shock protein, mitochondrial): located in, ISS

mitochondrion (cellular component, GO:0005739)
- abcb7: located in, IDA PMID:19046159
- tp53: located in, ISS

non-motile cilium (cellular component, GO:0097730)
- pkd1l1: located in, ISS

nuclear membrane (cellular component, GO:0031965)
- adra1a: located in, ISS

nucleolus (cellular component, GO:0005730)
- wdr55: located in, IDA PMID:18769712
- pno1 (RNA-binding protein PNO1): located in, ISS

nucleus (cellular component, GO:0005634)
- PLCZ1: located in, IDA PMID:18322275
- cdk1: located in, ISS
- cygb1: located in, ISS
- gnai1: located in, ISS
- esr1 (Estrogen receptor): located in, ISS
- dusp29: located in, ISS
- tp53: located in, ISS
- vsx2 (Visual system homeobox 2): located in, ISS
- fam53b: located in, ISS
- tert: located in, ISS
- six3: located in, ISS
- cryaa: located in, ISS
- actb: located in, ISS
- hsp90aa1.2: located in, ISS (part of liver)
- C1K2Y2: located in, ISS
- yap1: located in, ISS
- cygb2: located in, ISS

photoreceptor disc membrane (cellular component, GO:0097381)
- rho: located in, ISS

pi-body (cellular component, GO:0071546)
- tdrd1: located in, ISS

plasma membrane (cellular component, GO:0005886)
- rho: located in, ISS
- gnai1: located in, ISS
- gnai2: located in, ISS
- pkd2: located in, ISS
- actb: located in, ISS
- bncr: located in, ISS
- CALHM1: located in, ISS
- yap1: located in, ISS
- adra1a: located in, ISS
- kras1: located in, ISS

proteasome core complex, beta-subunit complex (cellular component, GO:0019774)
- psmb9 (Proteasome subunit beta type-9): part of, ISS

telomerase catalytic core complex (cellular component, GO:0000333)
- tert: part of, IDA PMID:18039659; part of, IDA PMID:22123986

zymogen granule (cellular component, GO:0042588)
- lce (Low choriolytic enzyme): located in, EXP PMID:1397682
- hcea (High choriolytic enzyme 1): located in, EXP PMID:1397682
- hceb (High choriolytic enzyme 2): located in, EXP PMID:1397682
